Organism: Arabidopsis thaliana
Source: Gene Ontology annotations
Aspect: biological process
Evidence codes: IBA biological aspect of ancestor; IDA direct assay; IEA electronic annotation; IEP expression pattern; IGI genetic interaction; IMP mutant phenotype; IPI physical interaction; ISS sequence or structural similarity; TAS traceable author statement

Genes annotated directly (116):
- 4CL1 (4-coumarate:CoA ligase 1): acts upstream of or within, IEP PMID:10417722
- 4CL2 (4-coumarate:CoA ligase 2): acts upstream of or within, IEP PMID:10417722
- ACX1 (acyl-CoA oxidase 1): acts upstream of or within, IEP PMID:17172287
- AGAL2 (alpha-galactosidase 2): involved in, IDA PMID:22363647
- AOC3 (allene oxide cyclase 3): acts upstream of or within, IEP PMID:19220788
- AOS (allene oxide synthase): acts upstream of or within, IEP PMID:19220788
- At17.1 (plastid movement impaired protein): acts upstream of or within, IEP PMID:32547597
- AT1G06620 (2-oxoglutarate (2OG) and Fe(II)-dependent oxygenase superfamily protein): involved in, IEP PMID:37041145
- AT1G18290 (DUF4228 domain protein): acts upstream of or within, IEP PMID:32547597
- AT1G21010 (poly polymerase): acts upstream of or within, IEP PMID:32547597
- AT1G22190 (Integrase-type DNA-binding superfamily protein): acts upstream of or within, IEP PMID:31740741
- AT1G22810 (Integrase-type DNA-binding superfamily protein): acts upstream of or within, IEP PMID:32725756
- AT1G28190 (uncharacterized protein): acts upstream of or within, IEP PMID:32547597
- AT1G29195 (phosphatidylinositol 4-phosphate 5-kinase MSS4-like protein): acts upstream of or within, IEP PMID:32547597
- AT1G56540 (Disease resistance protein (TIR-NBS-LRR class) family): involved in, IEP PMID:38279853
- AT1G60010 (D-ribose-binding periplasmic protein): acts upstream of or within, IEP PMID:32547597
- AT1G61850 (phospholipase A I-like protein): acts upstream of or within, IMP PMID:17475618
- AT1G66480 (plastid movement impaired 2): acts upstream of or within, IEP PMID:32547597
- AT1G69840 (SPFH/Band 7/PHB domain-containing membrane-associated protein family): involved in, IEP PMID:39477937; IEA
- AT1G76600 (poly polymerase): acts upstream of or within, IEP PMID:32547597
- AT2G04050 (MATE efflux family protein): involved in, IEP PMID:40458226
- AT2G30020 (Protein phosphatase 2C family protein): acts upstream of or within, IEP PMID:17630279
- AT2G30230 (6,7-dimethyl-8-ribityllumazine synthase): acts upstream of or within, IEP PMID:32547597
- AT2G43580 (Chitinase family protein): involved in, IEP PMID:17059405
- AT2G45220 (Plant invertase/pectin methylesterase inhibitor superfamily): acts upstream of or within, IEP PMID:24367018
- AT3G03280 (uncharacterized protein): acts upstream of or within, IEP PMID:32547597
- AT3G10120 (uncharacterized protein): acts upstream of or within, IEP PMID:32547597
- AT3G44326 (F-box family protein): involved in, IEP PMID:38341615
- AT3G51440 (Calcium-dependent phosphotriesterase superfamily protein): involved in, IEP PMID:19121120
- AT3G51450 (Calcium-dependent phosphotriesterase superfamily protein): involved in, IEP PMID:19121120
- AT4G10500 (2-oxoglutarate (2OG) and Fe(II)-dependent oxygenase superfamily protein): involved in, IEP PMID:12920300; IEP PMID:25376907
- AT4G20000 (VQ motif-containing protein): involved in, IDA PMID:35406838; IEP PMID:35406838
- AT4G37240 (HTH-type transcriptional regulator): acts upstream of or within, IEP PMID:32547597
- AT5G03890 (uncharacterized protein): acts upstream of or within, IEP PMID:32547597
- AT5G05190 (hypothetical protein (DUF3133)): involved in, IEP PMID:25747881
- AT5G12340 (DUF4228 domain protein): acts upstream of or within, IEP PMID:32547597
- AT5G17350 (uncharacterized protein): acts upstream of or within, IEP PMID:32547597
- AT5G36920 (uncharacterized protein): involved in, IEP PMID:25593351
- AT5G36925 (uncharacterized protein): involved in, IEP PMID:25593351
- AT5G37840 (plastid movement impaired protein): acts upstream of or within, IEP PMID:32547597
- AT5G44900 (Toll-Interleukin-Resistance (TIR) domain family protein): involved in, IEP PMID:40141409
- AT5G51570 (SPFH/Band 7/PHB domain-containing membrane-associated protein family): involved in, IEP PMID:39477937
- AT5G62900 (basic-leucine zipper transcription factor K): acts upstream of or within, IEP PMID:32547597
- AT5G67620 (DUF4228 domain protein): acts upstream of or within, IEP PMID:32547597
- ATAF2 (NAC (No Apical Meristem) domain transcriptional regulator superfamily protein): acts upstream of or within, IMP PMID:16115070
- ATPMEPCRB (Plant invertase/pectin methylesterase inhibitor superfamily): acts upstream of or within, IEP PMID:24367018
- BIG (auxin transport protein (BIG)): involved in, IMP PMID:19176721
- BIK1 (botrytis-induced kinase1): acts upstream of or within, IEP PMID:16339855
- CBP60G (Cam-binding protein 60-like G): involved in, IEP PMID:23118477
- CES101 (lectin protein kinase family protein): acts upstream of or within, IMP PMID:15965251
- CNGC11 (cyclic nucleotide-gated channels): acts upstream of or within, IGI with CNGC12 PMID:16461580; IMP PMID:16461580
- CNGC12 (cyclic nucleotide-gated channel 12): acts upstream of or within, IGI with CNGC11 PMID:16461580; IMP PMID:16461580
- DABB1 (dimeric A/B barrel domainS-protein 1): acts upstream of or within, IEP PMID:18674644
- DMR6 (2-oxoglutarate (2OG) and Fe(II)-dependent oxygenase superfamily protein): acts upstream of or within, IGI with EDS1 PMID:15986928; IEP PMID:18248595 | involved in, IEP PMID:25376907
- EDR1 (Protein kinase superfamily protein): acts upstream of or within, IMP PMID:11114160
- EFE (ethylene-forming enzyme): acts upstream of or within, IEP PMID:19220788
- ERA1 (Prenyltransferase family protein): acts upstream of or within, IGI with MYB108 PMID:31328223
- EXO70B2 (exocyst subunit exo70 family protein B2): involved in, TAS PMID:21199889
- EXO70H1 (exocyst subunit exo70 family protein H1): involved in, TAS PMID:21199889
- FKBP15-2 (FK506- and rapamycin-binding protein 15 kD-2): acts upstream of or within, IEP PMID:29864524; IPI with UniProtKB:G1K3N3 PMID:29864524
- GLIP1 (GDSL lipase 1): acts upstream of or within, IMP PMID:16126835
- GSL05 (glucan synthase-like 5): acts upstream of or within, IMP PMID:10677553
- HIR1 (SPFH/Band 7/PHB domain-containing membrane-associated protein family): involved in, IDA PMID:39477937; IEA
- HIR2 (SPFH/Band 7/PHB domain-containing membrane-associated protein family): involved in, IEP PMID:39477937; IEA
- HR1 (homolog of RPW8 1): involved in, IEP PMID:15155802
- HR2 (homolog of RPW8 2): involved in, IEP PMID:15155802
- HR3 (homolog of RPW8 3): involved in, IEP PMID:15155802
- HR4 (homolog of RPW8 4): involved in, IEP PMID:15155802
- HSK (homoserine kinase): acts upstream of or within, IGI with EDS1 PMID:15986928
- IOS1 (Leucine-rich repeat protein kinase family protein): involved in, IEP PMID:25274985
- LOX2 (lipoxygenase 2): acts upstream of or within, IEP PMID:19220788
- LOX3 (lipoxygenase 3): acts upstream of or within, IEP PMID:19220788
- LUG (transcriptional corepressor LEUNIG): involved in, IEP PMID:18390806
- LUH (LEUNIG-like protein): involved in, IEP PMID:18390806
- MKK9 (MAP kinase kinase 9): involved in, IEP PMID:21947882
- MLO2 (Seven transmembrane MLO family protein): acts upstream of or within, IMP PMID:10677553
- MO1 (monooxygenase 1): acts upstream of or within, IEP PMID:19296849 | involved in, IEP PMID:19296849; IBA
- MPK4 (MAP kinase 4): acts upstream of or within, IMP PMID:16813576
- MPK6 (MAP kinase 6): involved in, IEP PMID:21947882
- MYB108 (myb domain protein 108): acts upstream of or within, IMP PMID:15500471; IGI with ERA1 PMID:31328223
- MYB3R-4 (myb domain protein 3r-4): involved in, IEP PMID:20018666
- NAC101 (NAC-domain protein 101): involved in, IDA PMID:23023171
- NPR4 (NPR1-like protein 4): acts upstream of or within, IMP PMID:15634206
- OCP3 (overexpressor of cationic peroxidase 3): involved in, IMP PMID:15923348
- OPR3 (oxophytodienoate-reductase 3): acts upstream of or within, IEP PMID:19220788
- PEN3: involved in, IEP PMID:20605856; IEP PMID:24889055
- PERK1 (proline extensin-like receptor kinase 1): acts upstream of or within, ISS PMID:12374299
- PME3 (pectin methylesterase 3): acts upstream of or within, IEP PMID:24367018 | involved in, IEP PMID:21171891
- PMR5 (Pmr5/Cas1p GDSL/SGNH-like acyl-esterase family protein (DUF828)): acts upstream of or within, IMP PMID:15584961
- PR5K (PR5-like receptor kinase): acts upstream of or within, ISS PMID:8637920
- PUX2 (plant UBX domain-containing protein 2): involved in, IEP PMID:19176722
- RD20 (Caleosin-related family protein): acts upstream of or within, IEP PMID:19467604
- RFO1 (Wall-associated kinase family protein): acts upstream of or within, IMP PMID:15965251
- RLK902: acts upstream of or within, IMP PMID:21532992
- RLP3 (receptor like protein 3): acts upstream of or within, IMP PMID:15965251
- RLP30 (receptor like protein 30): involved in, IEP PMID:24283937
- SAG20 (senescence associated gene 20): acts upstream of or within, IEP PMID:12857840
- SAG21 (senescence-associated gene 21): involved in, IEP PMID:21736589
- SBT3.3 (Subtilase family protein): involved in, IEP PMID:37467533
- SBT3.5 (Subtilase family protein): involved in, IEP PMID:37467533
- SEU (SEUSS transcriptional co-regulator): involved in, IEP PMID:18390806
- SON1 (F-box and associated interaction domains-containing protein): acts upstream of or within, IMP PMID:12119368
- SPL13A (Squamosa promoter-binding protein-like (SBP domain) transcription factor family protein): involved in, IEP PMID:35519822
- SPL13B (Squamosa promoter-binding protein-like (SBP domain) transcription factor family protein): involved in, IEP PMID:35519822
- SYP121 (syntaxin of plants 121): acts upstream of or within, IMP PMID:15342780
- TLP10 (tubby like protein 10): acts upstream of or within, IMP PMID:22751378
- TLP2 (tubby like protein 2): acts upstream of or within, IMP PMID:22751378
- TLP3 (tubby like protein 3): acts upstream of or within, IMP PMID:22751378
- TLP5 (tubby like protein 5): acts upstream of or within, IMP PMID:22751378
- TLP7 (tubby like protein 7): acts upstream of or within, IMP PMID:22751378
- TLP8 (tubby like protein 8): acts upstream of or within, IMP PMID:22751378
- TLP9 (tubby-like protein 9): acts upstream of or within, IMP PMID:22751378
- UMAMIT20 (nodulin MtN21 /EamA-like transporter family protein): involved in, IDA PMID:39554049
- VND7 (vascular related NAC-domain protein 7): involved in, IDA PMID:23023171
- WAKL10 (WALL ASSOCIATED KINASE (WAK)-LIKE 10): acts upstream of or within, IEP PMID:20126659
- YLS2 (Calcium-dependent phosphotriesterase superfamily protein): involved in, IEP PMID:19121120

Shown not to apply (1):
- DMR6 : involved in, IMP PMID:15986928

Further genes annotated to more specific terms (286):
WAK1, AT5G64250, DRM2, MAPKKK5, AT4G18823, NSI, AT3G04220, AT5G46870, MYBR1, RLP42, CZF1, ACBP3, atpB, TPS-CIN, RPP4, WRKY33, COR47, AT4G26120, DL1E, RD21A, RLM3, AT4G30650, AT5G08315, AT3G13437, AT4G35160,
AT3G15356, AT4G14272, GSH1, GAE6, AT3G03970, EXO70B1, ER, FNR2, LURP1, AHL19, PAP5, AT5G47860, PEN2, WRKY70, AT5G42950, SYP122, DML1, CER1, EML1, ATG6, PRT1, CLH1, SYP42, EML4, EMB3011,
LTPG1, BAG6, PRT6, AT4G17720, HUB1, RBOHD, THO1, DRM1, AT1G17780, PBS3, CESA4, AAE3, AT1G20380, OSM34, MIPS2, BLH1, AT3G22600, ATL9, AT3G61980, ATE2, PAD3, BAK1, GRXS13, AT1G15010, NdhN,
MMP, PRXCB, AT4G20830, AT3G57970, RING, AT3G45410, ERF104, IRX1, AT4G31180, LYK3, AT5G32450, ATG2, EIN2, AT4G14276, WRKY54, GSTU13, AT5G65530, AT1G64700, MDHAR, AT1G68110, XYL4, EML2, LTPG2, SYP41, AT5G64120,
ARGAH2, AT3G56740, GAE1, AT3G45390, AT3G14460, AT1G11360, AT1G64195, AT2G38870, THE1, BPA1, AT3G59660, MEE14, ATG10, AT1G67865, NPR3, LEA14, AT2G17740, LTI30, APG8A, SEX1, OZF1, AT5G52605, CYP71A13, RPP1, TEJ,
MES1, HS1, AT1G51090, DHAR1, FH4, MOS4, LIF2, AT5G08055, AT3G01210, BGLU18, AT5G16590, AT4G20970, ATBFRUCT1, AT1G24140, PRL1, MYB29, MLO6, LOV1, AT2G34930, KTI1, PBS2, SGT1A, AT4G12490, WRKY51, RLP52,
HSC70-1, BBD1, PBF1, WRKY18, WRR4, MED8, FMO1, AT1G13230, AT1G67950, PYK10, HCHIB, AT5G21280, EDS16, NPR1, COI1, PHOS32, NRPD1B, PCK1, AT3G01310, AT1G55260, SAG12, CYP707A1, RAN-1, DGL, IPK1,
AT4G16260, AtATG18a, WRKY50, FAMT, AT1G35537, AZI1, SGT1B, ATCES1, RRF, ABR1, MES7, CYP81F2, RING1, AT3G17675, XLG2, CHIA, AT5G42740, NRPD2A, UPI, AT5G61890, PRXCA, RLM1, APG5, CDC5, AT2G37130,
AT1G33607, AT2G32240, MED21, WRKY40, CYP82G1, AT5G16453, AT5G60280, AT5G52020, GSTF7, PGIP1, AS1, AT1G59970, MES9, CIPK25, AT3G59640, RDR2, PFT1, LOH2, AT1G49050, TRX5, WRKY8, CYP705A1, AT5G19315, CA1, MLO12,
AT3G09030, ATE1, APG7, AT3G10190, CAM7, PARG2, FER, AT5G39580, PR4, RRTF1, ALA3, TSA1, RPP5, MYB122, PGN, SR1, AT1G63880, PHOS34, APG9, RBK1, CEP1, AT3G57960, RWA2, AT5G38900, COR15B,
AT5G18610, EARLI1, TMM, SUR1, RLP23, AT2G22230, BDG1, BSK1, NOXY2, AGB1, EDM2, AT1G78410, CYP83B1, PXMT1, DRD1, CERK1, GG1, FMO, TRX3, AT3G45330, SYP43, ROPGEF4, HRD, RIPK, MYB28,
AT1G05320, TI1, MYB46, NDR1, DOX1, LACS2, NIA2, SDF2, GLR3.3, WRKY60, EML3

GO term: response to fungus
Any process that results in a change in state or activity of a cell or an organism (in terms of movement, secretion, enzyme production, gene expression, etc.) as a result of a stimulus from a fungus.
Identifier: GO:0009620
Synonyms: response to fungi
Parent terms: is a response to other organism
Child terms with annotated genes: response to molecule of fungal origin (24); response to symbiotic fungus (11); detection of fungus (1); defense response to fungus (285)
